regulation of short-term neuronal synaptic plasticity
Drosophila melanogaster, Gene Ontology annotations

A process that modulates short-term neuronal synaptic plasticity, the ability of neuronal synapses to change in the short-term as circumstances require. Short-term neuronal synaptic plasticity generally involves increasing or decreasing synaptic sensitivity.

Identifier: GO:0048172
Parent terms: is a regulation of neuronal synaptic plasticity
Aspect: biological process
Evidence codes: IDA direct assay; IEA electronic annotation; IMP mutant phenotype; ISS sequence or structural similarity

Genes annotated directly (7):
- comt (comatose): involved in, IDA PMID:19706552
- Dys (Dystrophin): involved in, IDA PMID:16399704; IEA
- Rab3 (Rab3): involved in, ISS
- Rab3GAP1 (RAB3 GTPase activating protein subunit 1): involved in, ISS
- Sap47 (Synapse-associated protein 47kD): involved in, IDA PMID:21368063
- shi (shibire): involved in, IMP PMID:10966613
- Snap25 (Synaptosomal-associated protein 25kDa): involved in, IDA PMID:19706552
